# long-chain fatty acid catabolic process

Organism: Schizosaccharomyces pombe
Source: Gene Ontology annotations
Aspect: biological process
Evidence codes: IBA biological aspect of ancestor

The chemical reactions and pathways resulting in the breakdown of a long-chain fatty acid. A long-chain fatty acid has an aliphatic tail containing 13 to 22 carbons.

Genes annotated directly (1):
- SPOM_SPBPJ4664.05 (uncharacterized protein): involved in, IBA

Identifier: GO:0042758
Synonyms: long-chain fatty acid breakdown; long-chain fatty acid catabolism; long-chain fatty acid degradation
Parent terms: is a long-chain fatty acid metabolic process; is a fatty acid catabolic process
